Organism: Homo sapiens
Source: Harmonizome dataset NURSA Protein Complexes
Set type: protein complex
Association: protein-protein complex associations by identification of protein in complex recovered using IP-MS
Measurement: protein complex by immuno-precipitation followed by mass spectrometry

Genes (99):
- RPS4Y1 (ribosomal protein S4 Y-linked 1)
- SMARCC2 (SWI/SNF related BAF chromatin remodeling complex subunit C2)
- WRNIP1 (WRN helicase interacting protein 1)
- UBA52 (ubiquitin A-52 residue ribosomal protein fusion product 1)
- ACTG2 (actin gamma 2, smooth muscle)
- OCRL (OCRL inositol polyphosphate-5-phosphatase)
- STRN4 (striatin 4)
- HCFC1 (host cell factor C1)
- MSANTD4 (Myb/SANT DNA binding domain containing 4 with coiled-coils)
- MYL6 (myosin light chain 6)
- SNRPN (small nuclear ribonucleoprotein polypeptide N)
- SNRPD3 (small nuclear ribonucleoprotein D3 polypeptide)
- TJP1 (tight junction protein 1)
- ACTG1 (actin gamma 1)
- LRRC10 (leucine rich repeat containing 10)
- SF3A1 (splicing factor 3a subunit 1)
- SF3B1 (splicing factor 3b subunit 1)
- KIF2A (kinesin family member 2A)
- DYNLL2 (dynein light chain LC8-type 2)
- GTF2I (general transcription factor IIi)
- WRAP53 (WD repeat containing antisense to TP53)
- ELOC (elongin C)
- DOP1A (DOP1 leucine zipper like protein A)
- ELOB (elongin B)
- NPM1 (nucleophosmin 1)
- GLO1 (glyoxalase I)
- HSP90AB1 (heat shock protein 90 alpha family class B member 1)
- TANC2 (tetratricopeptide repeat, ankyrin repeat and coiled-coil containing 2)
- MYH9 (myosin heavy chain 9)
- HSPA5 (heat shock protein family A (Hsp70) member 5)
- CCT7 (chaperonin containing TCP1 subunit 7)
- EEF1A2 (eukaryotic translation elongation factor 1 alpha 2)
- DDX46 (DEAD-box helicase 46)
- GCN1 (GCN1 activator of EIF2AK4)
- VIM (vimentin)
- ZBTB43 (zinc finger and BTB domain containing 43)
- PABPC3 (poly(A) binding protein cytoplasmic 3)
- SF3B3 (splicing factor 3b subunit 3)
- PUF60 (poly(U) binding splicing factor 60)
- SLC5A8 (solute carrier family 5 member 8)
- GOLGA3 (golgin A3)
- RPLP2 (ribosomal protein lateral stalk subunit P2)
- SNRPA1 (small nuclear ribonucleoprotein polypeptide A')
- TFE3 (transcription factor binding to IGHM enhancer 3)
- MYH10 (myosin heavy chain 10)
- CEP170 (centrosomal protein 170)
- MOB1A (MOB kinase activator 1A)
- HNRNPK (heterogeneous nuclear ribonucleoprotein K)
- AKAP8L (A-kinase anchoring protein 8 like)
- SH3KBP1 (SH3 domain containing kinase binding protein 1)
- STRN3 (striatin 3)
- NHP2 (NHP2 ribonucleoprotein)
- HEXIM1 (HEXIM P-TEFb complex subunit 1)
- FASN (fatty acid synthase)
- KIF2C (kinesin family member 2C)
- XRCC6 (X-ray repair cross complementing 6)
- RPLP0 (ribosomal protein lateral stalk subunit P0)
- TUBB7P (tubulin beta 7 pseudogene)
- PCBP1 (poly(rC) binding protein 1)
- CDK9 (cyclin dependent kinase 9)
- HSPA1B (heat shock protein family A (Hsp70) member 1B)
- WDR44 (WD repeat domain 44)
- SNRPB2 (small nuclear ribonucleoprotein polypeptide B2)
- HDAC1 (histone deacetylase 1)
- CCDC9 (coiled-coil domain containing 9)
- CTTNBP2NL (CTTNBP2 N-terminal like)
- PARP1 (poly(ADP-ribose) polymerase 1)
- TARS1 (threonyl-tRNA synthetase 1)
- SF3A3 (splicing factor 3a subunit 3)
- CD2AP (CD2 associated protein)
- POLI (DNA polymerase iota)
- SMARCD2 (SWI/SNF related BAF chromatin remodeling complex subunit D2)
- TUBA3E (tubulin alpha 3e)
- HSP90AA1 (heat shock protein 90 alpha family class A member 1)
- TUBB (tubulin beta class I)
- CCAR2 (cell cycle and apoptosis regulator 2)
- HSPA8 (heat shock protein family A (Hsp70) member 8)
- TJP2 (tight junction protein 2)
- PCBP2 (poly(rC) binding protein 2)
- TUBB6 (tubulin beta 6 class V)
- EEF1A1 (eukaryotic translation elongation factor 1 alpha 1)
- HSPA2 (heat shock protein family A (Hsp70) member 2)
- HSPA6 (heat shock protein family A (Hsp70) member 6)
- SF3B2 (splicing factor 3b subunit 2)
- HMMR (hyaluronan mediated motility receptor)
- HTATSF1 (HIV-1 Tat specific factor 1)
- STRN (striatin)
- SACK1D (scaffolding CK1 anchoring protein D)
- MYH11 (myosin heavy chain 11)
- PPP2R1A (protein phosphatase 2 scaffold subunit Aalpha)
- HNRNPU (heterogeneous nuclear ribonucleoprotein U)
- TUBA1C (tubulin alpha 1c)
- CUL2 (cullin 2)
- HSPB1 (heat shock protein family B (small) member 1)
- EPPK1 (epiplakin 1)
- WDR62 (WD repeat domain 62)
- TUBB2A (tubulin beta 2A class IIa)
- KCMF1 (potassium channel modulatory factor 1)
- MOB4 (MOB family member 4, phocein)

Gene list: BL5315 (POLI)
